# Abnormal Allantois Morphology MP:0001726

Organism: Mus musculus
Source: Enrichr library MGI Mammalian Phenotype Level 4 2024
Set type: genes associated with a phenotype
Resource: http://www.informatics.jax.org/

Genes (59):
- Alg10 (ALG10 alpha-1,2-glucosyltransferase)
- Alg6 (ALG6 alpha-1,3-glucosyltransferase)
- Arhgef7 (Rho guanine nucleotide exchange factor)
- Axin1 (axin 1)
- Bmp4 (bone morphogenetic protein 4)
- Bmp8b (bone morphogenetic protein 8b)
- Ccnf (cyclin F)
- Chmp5 (charged multivesicular body protein 5)
- Commd1 (COMM domain containing 1)
- Csk (c-src tyrosine kinase)
- Cubn (cubilin)
- Dbn1 (drebrin 1)
- Enpp2 (ectonucleotide pyrophosphatase/phosphodiesterase 2)
- Erf (Ets2 repressor factor)
- Fgf8 (fibroblast growth factor 8)
- Foxf1 (forkhead box F1)
- Furin (furin, paired basic amino acid cleaving enzyme)
- Gjb3 (gap junction protein, beta 3)
- Hdac1 (histone deacetylase 1)
- Hira (histone cell cycle regulator)
- Hus1 (HUS1 checkpoint clamp component)
- Ift172 (intraflagellar transport 172)
- Ipo9 (importin 9)
- Itga4 (integrin alpha 4)
- Kdr (kinase insert domain protein receptor)
- Krit1 (KRIT1, ankyrin repeat containing)
- Ldb1 (LIM domain binding 1)
- Lhx1 (LIM homeobox protein 1)
- Lmo2 (LIM domain only 2)
- Mtap (methylthioadenosine phosphorylase)
- Nckap1 (NCK-associated protein 1)
- Ndufb5 (NADH:ubiquinone oxidoreductase subunit B5)
- Nr6a1 (nuclear receptor subfamily 6, group A, member 1)
- Otx2 (orthodenticle homeobox 2)
- Paxip1 (PAX interacting (with transcription-activation domain) protein 1)
- Pdpk1 (3-phosphoinositide dependent protein kinase 1)
- Pigq (phosphatidylinositol glycan anchor biosynthesis, class Q)
- Plpp3 (phospholipid phosphatase 3)
- Pten (phosphatase and tensin homolog)
- Ptk2 (PTK2 protein tyrosine kinase 2)
- Ptpn11 (protein tyrosine phosphatase, non-receptor type 11)
- Ptprb (protein tyrosine phosphatase receptor type B)
- Pxn (paxillin)
- Rasip1 (Ras interacting protein 1)
- Rnaseh2b (ribonuclease H2, subunit B)
- Slc25a3 (solute carrier family 25 (mitochondrial carrier, phosphate carrier), member 3)
- Smad1 (SMAD family member 1)
- Smad5 (SMAD family member 5)
- Spring1 (SREBF pathway regulator in golgi 1)
- Supt20 (SPT20 SAGA complex component)
- T (brachyury, T-box transcription factor T)
- Tbx4 (T-box 4)
- Tmed2 (transmembrane p24 trafficking protein 2)
- Tra2b (transformer 2 beta)
- Tsix (X (inactive)-specific transcript, opposite strand)
- Ubr5 (ubiquitin protein ligase E3 component n-recognin 5)
- Uhrf1 (ubiquitin-like, containing PHD and RING finger domains, 1)
- Vcam1 (vascular cell adhesion molecule 1)
- Wasl (WASP like actin nucleation promoting factor)
